# protein transmembrane transport

Organism: Macaca mulatta
Source: Gene Ontology annotations
Aspect: biological process
Evidence codes: IEA electronic annotation

The process in which a protein is transported across a membrane.

Genes annotated directly: involved in, IEA (5):
- TIMM22 (translocase of inner mitochondrial membrane 22)
- ABCA1 (ATP binding cassette subfamily A member 1)
- HPSE (heparanase)
- PRF1 (perforin 1)
- SEC61G (SEC61 translocon subunit gamma)

Further genes annotated to more specific terms (50):
HSPA5, PEX12, SAMM50, DNAJC19, LONP2, PEX1, TRAM1L1, TOMM20L, SEC61A1, SEC63, GRPEL1, ROMO1, PEX2, TOMM70, TIMM17A, C2CD5, TOMM20, PEX5L, TIMM21, PEX7, PEX10, TOMM7, TOMM40, TRAM2, TOMM40L,
TIMM17B, TRAM1, PEX26, H9H2V1, TOMM34, USP9X, TIMM50, PEX5, HSPA4, H9H5Q1, SEC62, DNLZ, SRP54, PEX6, PEX13, SEC61B, SRP14, DNAJC15, TOMM22, TIMM23, HSP90AA1, GRPEL2, F7HB91, TIMM44, PEX14

Identifier: GO:0071806
Synonyms: protein membrane transport
Parent terms: is a protein transport; is a transmembrane transport
Child terms with annotated genes: intracellular protein transmembrane transport (51)
